Regulator: POLR2A (RNA polymerase II subunit A)
Species: Homo sapiens
Database: RegNetwork

Targets (58):
- ABL1 (ABL proto-oncogene 1, non-receptor tyrosine kinase)
- ACTB (actin beta)
- ACTL6A (actin like 6A)
- BARD1 (BRCA1 associated RING domain 1)
- BRCA1 (BRCA1 DNA repair associated)
- CASP10 (caspase 10)
- CCNK (cyclin K)
- CCNL2 (cyclin L2)
- CDK12 (cyclin dependent kinase 12)
- CDK8 (cyclin dependent kinase 8)
- CDK9 (cyclin dependent kinase 9)
- CPSF1 (cleavage and polyadenylation specific factor 1)
- CPSF2 (cleavage and polyadenylation specific factor 2)
- CPSF3 (cleavage and polyadenylation specific factor 3)
- CREBBP (CREB binding lysine acetyltransferase)
- CSH2 (chorionic somatomammotropin hormone 2)
- CSTF1 (cleavage stimulation factor subunit 1)
- CTCF (CCCTC-binding factor)
- CTDP1 (CTD phosphatase 1)
- CTDSP1 (CTD small phosphatase 1)
- DHX9 (DExH-box helicase 9)
- ELL (elongation factor for RNA polymerase II)
- ERCC5 (ERCC excision repair 5, endonuclease)
- ERCC6 (ERCC excision repair 6, chromatin remodeling factor)
- FUS (FUS DNA/RNA binding protein)
- GTF2B (general transcription factor IIB)
- HNRNPF (heterogeneous nuclear ribonucleoprotein F)
- HTATSF1 (HIV-1 Tat specific factor 1)
- ITCH (itchy E3 ubiquitin protein ligase)
- KLK2 (kallikrein related peptidase 2)
- MCM3 (minichromosome maintenance complex component 3)
- MED21 (mediator complex subunit 21)
- NONO (non-POU domain containing octamer binding)
- PCIF1 (phosphorylated CTD interacting factor 1)
- PIN1 (peptidylprolyl cis/trans isomerase, NIMA-interacting 1)
- POLR2C (RNA polymerase II subunit C)
- POLR2D (RNA polymerase II subunit D)
- POLR2E (RNA polymerase II, I and III subunit E)
- POLR2F (RNA polymerase II, I and III subunit F)
- POLR2G (RNA polymerase II subunit G)
- POLR2H (RNA polymerase II, I and III subunit H)
- POLR2L (RNA polymerase II, I and III subunit L)
- PPIG (peptidylprolyl isomerase G)
- PQBP1 (polyglutamine binding protein 1)
- SAFB (scaffold attachment factor B)
- SMN1 (survival of motor neuron 1, telomeric)
- SMN2 (survival of motor neuron 2, centromeric)
- SND1 (staphylococcal nuclease and tudor domain containing 1)
- SUPT5H (SPT5 homolog, DSIF elongation factor subunit)
- TAF10 (TATA-box binding protein associated factor 10)
- TCEA1 (transcription elongation factor A1)
- TCERG1 (transcription elongation regulator 1)
- TRAK1 (trafficking kinesin protein 1)
- TRAM2 (translocation associated membrane protein 2)
- UPF1 (UPF1 RNA helicase and ATPase)
- XAB2 (XPA binding protein 2)
- XRCC5 (X-ray repair cross complementing 5)
- ZNF74 (zinc finger protein 74)
